Organism: Mus musculus
Source: Gene Ontology annotations
Aspect: molecular function
Evidence codes: IBA biological aspect of ancestor; IEA electronic annotation; IMP mutant phenotype; ISO sequence orthology; ISS sequence or structural similarity

Genes annotated directly (2):
- Cyp2s1 (cytochrome P450, family 2, subfamily s, polypeptide 1): enables, IEA; ISS; ISO
- Tbxas1: enables, IMP (part of prostanoid biosynthetic process) PMID:24009185; IMP PMID:7688225; IEA; IBA; 1 more

GO term: thromboxane-A synthase activity
Catalysis of the reaction: prostaglandin H(2) = thromboxane A(2).
Identifier: GO:0004796
Parent terms: is a intramolecular oxidoreductase activity
